Gene list: PMCH
Species: Homo sapiens
Database: Harmonizome dataset Pathway Commons Protein-Protein Interactions
Description: pro-melanin-concentrating hormone. The melanin-concentrating hormone (MCH) is a cyclic neuropeptide isolated initially from salmon pituitary gland and later from rat hypothalamus. In mammals, MCH perikarya are confined largely to the lateral hypothalamus and zona incerta area with extensive neuronal projections throughout the brain, including the neurohypophysis. The anatomic distribution suggests a neurotransmitter or neuromodulator role for MCH in a broad array of neuronal functions directed toward the regulation of goal-directed behavior, such as food intake, and general arousal. MCH and 2 other putative neuropeptides, NEI and NGE, are encoded by the same precursor and appear colocalized in nerve cells and in many instances within the projections. The precursor is designated pro-melanin-concentrating hormone (PMCH) (summary by Nahon et al., 1992 [PubMed 1572663]).[supplied by OMIM, Jan 2011] (NCBI Entrez Gene Database, 5367)
Link: http://www.ncbi.nlm.nih.gov/gene/5367
Set type: interacting protein
Association: protein-protein associations from low-throughput or high-throughput protein-protein interaction data
Measurement: association by data aggregation

Genes (10):
PCSK2 PCSK5 MCHR1 MCHR2 PCSK7 FURIN PCSK1 PCSK6 NPY CPE
